Organism: Mus musculus
Source: Gene Ontology annotations
Aspect: biological process
Evidence codes: IDA direct assay

Shown not to apply (1):
- Steap1 (six transmembrane epithelial antigen of the prostate 1): acts upstream of or within, IDA PMID:16609065

GO term: iron ion import across cell outer membrane
The directed movement of iron ions from outside of a cell, across the cell outer membrane and into the periplasmic space.
Identifier: GO:0098706
Synonyms: ferric ion import into cell; ferric iron import into cell
Parent terms: is a iron ion transmembrane transport
